microRNA set: PAPOLA
Species: Homo sapiens
Database: miEAA, NPInter precursor

microRNAs (4):
- hsa-mir-196a-2
- hsa-mir-320a
- hsa-mir-421
- hsa-mir-98
